Organism: Mus musculus
Source: miEAA, NPInter mature

microRNAs (2):
- mmu-miR-1938
- mmu-miR-125b-2-3p

microRNA set: Slc25a28
